# cobra venom factor

Organism: Homo sapiens
Source: Harmonizome dataset CTD Gene-Chemical Interactions
Set type: chemical
Association: gene-chemical associations by manual literature curation
Measurement: association by literature curation

Genes (7):
TNF CFD C3 C5 C9 CFB SERPINE1

Link: http://ctdbase.org/detail.go?type=chem&acc=C016310
